Organism: Homo sapiens
Source: Gene Ontology annotations
Aspect: molecular function
Evidence codes: TAS traceable author statement

Genes annotated directly (1):
- NPPB (natriuretic peptide B): enables, TAS PMID:14960748

GO term: diuretic hormone activity
The action characteristic of a diuretic hormone, a peptide hormone that, upon receptor binding, regulates water balance and fluid secretion.
Identifier: GO:0008613
Parent terms: is a hormone activity
